# 19749797-Table2

Organism: Homo sapiens
Source: Harmonizome dataset GeneSigDB Published Gene Signatures
Set type: PubMedID
Association: gene-PubMedID associations by PubMedID of publication reporting gene signature
Measurement: association by data aggregation

Genes (21):
- AGR2 (anterior gradient 2, protein disulphide isomerase family member)
- APOL6 (apolipoprotein L6)
- CEACAM1 (CEA cell adhesion molecule 1)
- CSF1 (colony stimulating factor 1)
- CX3CR1 (C-X3-C motif chemokine receptor 1)
- DKK1 (dickkopf Wnt signaling pathway inhibitor 1)
- ERRFI1 (ERBB receptor feedback inhibitor 1)
- FGF2 (fibroblast growth factor 2)
- FYN (FYN proto-oncogene, Src family tyrosine kinase)
- GPC3 (glypican 3)
- MCC (MCC regulator of Wnt signaling pathway)
- NR0B2 (nuclear receptor subfamily 0 group B member 2)
- NRCAM (neuronal cell adhesion molecule)
- PAK1 (p21 (RAC1) activated kinase 1)
- PAWR (pro-apoptotic WT1 regulator)
- PLAGL1 (PLAG1 like zinc finger 1)
- PTPRJ (protein tyrosine phosphatase receptor type J)
- TIMP3 (TIMP metallopeptidase inhibitor 3)
- TMEFF1 (transmembrane protein with EGF like and two follistatin like domains 1)
- VCAN (versican)
- WT1 (WT1 transcription factor)

Study: PMID:19749797
Link: http://genesigdb.org/genesigdb/signaturedetail.jsp?signatureId=19749797-Table2
